# ZNF268 (zinc finger protein 268)

Organism: Homo sapiens
Source: ChEA3 tissue library, lung
Content: genes co-expressed with the factor in samples of this tissue

Co-expressed genes (300):
TRIM72, ZNF333, PGBD4, KLLN, RP5-994D16.11, LLNLF-187D8.1, SULT1A1, EFR3B, BCDIN3D, LRRC37A, SCUBE1, GPLD1, MTHFD2P1, KCNJ3, SLC30A7, TTC39C, FBXL17, TRIM41, DPP6, DCUN1D3, HMGN1P14, SLC4A1, SUZ12P1, CNR2, ZSWIM1,
PCDHB1, PPARA, PCNX2, PPM1N, GPATCH2, ZNF546, ZNF578, RSRC1, TIMM50, CYCSP35, MARVELD3, KLHL30, ARID3A, RP11-113I24.1, RP11-93O17.2, RP11-334E6.2, ENPP1, ACVR2A, EMX2, SDC3, KIAA1210, SLC2A4, AMER3, TNFRSF13C, PDE11A,
ZNF570, CNKSR2, GPR35, GPR85, SYT14, MYOG, MOGAT3, TOX4, DR1, ERCC4, FGF8, SERAC1, CACNA1A, AC000367.1, USF1, FAM234B, PDGFA, ZNF280B, PRCP, ACVR2B, ZNF652, FAM110B, GRM3, FGF18, FADS3,
ZNF100, CELF4, RP11-43P5.1, U2AF1L4, ZNF527, PPIL6, CPEB1, SLC26A4, NR6A1, SPATA17, CCNC, ADNP, ICA1L, GRIN2A, ZNF66, RP11-451G4.2, AC091493.1, ZNF483, SLC60A2P1, TIAL1, DAW1, FMR1, DNASE1, KXD1, RP11-354K4.1,
ZNF70, MDGA2, BAG4, ANKS1B, PTGIR, MIA2, COMMD4, RSKR, RP11-503N18.5, SLC17A8, NTNG1, ZNF320, BPNT1, SLC25A48, PIGX, RP11-473P24.2, FBXO48, OSBPL6, LRRC4C, CDKL1, NOX4, CADPS, BTBD9, RBM22P2, AP1M1,
ZDHHC15, RNASEH2B, UBTFL9, HAUS5, FAM76A, AC083899.1, RPGRIP1, INTS6, ANKS4B, GPALPP1, ZNF26, CTD-2369P2.10, CRPPA, WNT3, AC073055.2, NMD3, PAK3, TRIM59, GDPGP1, METTL16, RHD, PAX5, PCDHGB6, COL19A1, RPS3AP46,
DPF3, ZNF891, MIGA1, ALG14, SSH1, DCLRE1C, ANKRD13D, SFI1, BROX, PIAS2, RAD52, TRPM4, C10orf67, NKX3-1, KCNMB1, CHST5, PLD5, GCM1, BAP1, MEMO1, WIPF3, SLC3A1, C3orf70, LYPD4, TIPE1,
CT55, SRGAP2B, SLITRK5, ABC7-42418200C9.1, SENP2, RP4-569D19.5, PRLHR, KANK1, LGI1, PCDH9, TCEANC2, RBFOX3, ZNF969P, ADH6, SHROOM1, GCNT4, ZNF778, USP49, PRKN, ZNF284, SHOX, ZNHIT1, STXBP4, TRIM45, GABBR2,
FAM184B, SLC25A45, MYH7B, SLC29A4, RAD51C, CACNG2, AL513523.1, AL513523.2, CACNA1E, ARIH1, MON1B, DAAM1, SLITRK1, NEK8, FGF12, PLEKHA3, EFCAB11, SPMIP5, CELF5, RBM23, RP11-111M22.2, XKR4, FEM1A, RP11-484L7.1, PARD6B,
RP11-820K3.2, KIN, RNF150, SPATA4, ZNG1E, TWIST1, SEC63P2, NPAS3, NPFFR1, ZNF419, NEUROD1, ZNF414, SLC36A2, MRPS23, TCEANC, STK31, PDZD7, CEP41, RALYL, HNRNPA1P54, LPIN3, CSF2RA, ZNF426, HTATSF1P1, GPR83,
PCDHGA10, RP3-455H14.1, OPRK1, RPLP0P2, ZC2HC1C, CAMK2B, NLGN3, ZBTB20, SEPTIN14, VDAC1P8, MIMS1, NKAP, AHDC1, ELAVL3, NOG, CTD-2299E8.1, RND2, YIPF4, MIR1915HG, THRB, FOXP2, HSP90AB7P, ZNF286B, GTF2H5, FAM124A,
RP1-34L19.1, KBTBD7, CTSLP2, NIFKP4, ZNF557, RAB2B, ZNF506, MS4A10, PLCE1, CICP27, RPGRIP1L, RP11-703I16.3, THAP5, CNGB1, ME2, PCSK6, RPS2P45, SRGAP1, AP3B2, HNRNPA1P40, TRIM38, RRN3P3, METTL2A, ACSF3, PER2
